Disease: familial hemophagocytic lymphohistiocytosis 3
Species: Mus musculus
Database: Alliance of Genome Resources disease annotations
Description: A hemophagocytic lymphohistiocytosis that has material basis in a mutation of the UNC13D gene on chromosome 17q25.1.
Identifier: DOID:0110923
Synonyms: FHL3; HLH3; HPLH3; UNC13D-RELATED CONDITION
Parent terms: is a autosomal recessive disease; is a Familial Hemophagocytic Lymphohistiocytoses
Evidence codes: IEA electronic annotation; TAS traceable author statement

Associated genes (1):
- Unc13d (unc-13 homolog D): implicated, TAS (Unc13d<Jinx>) PMID:17420270 | implicated via orthology, IEA based on UNC13D (Hsa)
